Organism: Caenorhabditis elegans
Source: WormEnrichr library GO Biological Process 2018
Set type: genes annotated to a Gene Ontology biological process

Genes (35):
- fem-2 (Protein phosphatase fem-2)
- cnep-1 (CTD nuclear envelope phosphatase 1 homolog)
- dep-1 (Receptor-type tyrosine-protein phosphatase dep-1)
- plpp-1.2 (Phosphatidic acid phosphatase type 2/haloperoxidase domain-containing protein;Phospholipid phosphatase homolog 1.2 homolog)
- gob-1 (Trehalose-phosphatase)
- plpp-1.3 (Phosphatidic acid phosphatase type 2/haloperoxidase domain-containing protein)
- oga-1 (protein O-GlcNAcase)
- pptr-2 (Serine/threonine protein phosphatase 2A regulatory subunit)
- cel-1 (mRNA guanylyltransferase)
- tax-6 (Serine/threonine-protein phosphatase 2B catalytic subunit)
- pptr-1 (Serine/threonine-protein phosphatase 2A regulatory subunit pptr-1)
- lip-1 (Dual specificity protein phosphatase lip-1)
- daf-18 (Phosphatidylinositol 3,4,5-trisphosphate 3-phosphatase and dual-specificity protein phosphatase daf-18)
- plpr-1 (Phosphatidic acid phosphatase type 2/haloperoxidase domain-containing protein)
- vhp-1 (Tyrosine-protein phosphatase vhp-1;protein-tyrosine-phosphatase)
- pgph-3 (Phosphoglycolate phosphatase)
- lhpp-1 (Phospholysine phosphohistidine inorganic pyrophosphate phosphatase)
- ptp-3 (Tyrosine-protein phosphatase Lar-like;protein-tyrosine-phosphatase)
- cdc-14 (Tyrosine-protein phosphatase cdc-14)
- mtm-1 (Phosphatidylinositol-3,5-bisphosphate 3-phosphatase mtm-1)
- pph-4.1 (Serine/threonine-protein phosphatase 4 catalytic subunit 1)
- ogt-1 (UDP-N-acetylglucosamine--peptide N-acetylglucosaminyltransferase;protein O-GlcNAc transferase)
- C45E5.1 (Glycerol-3-phosphate phosphatase)
- pgph-1 (Phosphoglycolate phosphatase)
- ppfr-2 (Protein Phosphatase Four Regulatory subunit)
- soc-2 (Leucine-rich repeat protein soc-2)
- hsp-90 (Heat shock protein 90)
- C24F3.2 (protein-tyrosine-phosphatase)
- pgam-5 (Serine/threonine-protein phosphatase Pgam5, mitochondrial)
- ppfr-1 (Serine/threonine-protein phosphatase 4 regulatory subunit 1)
- plpp-1.1 (Phosphatidic acid phosphatase type 2/haloperoxidase domain-containing protein)
- scpl-1 (CTD small phosphatase-like protein 1)
- F43B10.1 (EF-hand domain-containing protein)
- pgph-2 (Phosphoglycolate phosphatase)
- cdc-25.3 (M-phase inducer phosphatase cdc-25.3)

Gene set: dephosphorylation (GO:0016311)
